Gene set: Yaba-like disease virus 140R protein (gene: 140R)
Species: Homo sapiens
Database: Enrichr library Virus-Host PPI P-HIPSTer 2020
Set type: human proteins that interact, or are predicted to interact, with a virus or viral protein
Resource: http://phipster.org/

Genes (205):
VCAM1, FBXO42, ZBTB38, KLHL41, SMAD3, KLHDC3, ZBTB22, KLHL7, ZBTB7C, ENO1, KLHL10, NACC1, SPOP, LCMT2, ZBTB25, KLHL33, KLHL34, TP53, RHOBTB1, ARHGEF4, BTBD1, PSMD4, BTBD3, MSN, BTBD16,
YWHAG, KLHL36, YWHAZ, KLHL4, ZBTB18, KLHDC8B, KLHL40, BTBD6, ZBTB20, CDK2, ENC1, ZBTB5, KBTBD2, KLHL8, PRKAA1, BRCA1, BTBD2, ZBTB24, KLHDC8A, ZBTB3, BTBD7, KBTBD7, VHLL, LZTR1, VARS1,
BTBD19, KBTBD13, KBTBD3, BTBD9, BAG3, JAK1, IVNS1ABP, KBTBD4, ZBTB21, ZBTB40, ZBTB4, GSK3B, KBTBD12, KCTD4, ZBTB44, ZBTB12, PATZ1, KLHL32, GRB2, KEAP1, SUMO1, DTX3, BCL6, KBTBD6, STAT1,
NID2, KLHL30, TRIM28, KCNC1, ZBTB49, ZBTB11, ZBTB41, GZF1, TBP, SUMO2, ESPN, MYNN, KLHL42, KLHL23, HSPA5, SFN, YWHAQ, KLHL6, KCTD16, ITGA4, KLHL18, ZBTB26, ZBTB45, LGALS3BP, BCL6B,
KLHL29, KLHL15, KLHL2, BACH2, MEGF8, PSMD1, KBTBD8, FMNL1, KLHL27, SPOPL, APP, ZBTB33, YWHAE, ZBTB35, RCBTB2, ZBTB1, KLHL24, SRC, BACH1, KLHL38, KLHDC1, KLHL12, UBD, ZBTB42, GMCL2,
KLHL11, BTBD17, KLHL17, KLHL3, ISG15, HCFC1, VHL, SLX4, ZBTB43, KLHL20, KBTBD11, ZBTB34, FASLG, KCNRG, KLHL21, RPL23, KLHL9, MKLN1, EZR, KLHL22, KLHL5, ZBTB37, SRPK2, B2M, HIC2,
HCFC2, EP300, ZBTB47, ZBTB17, HSPA8, PFAS, RHOBTB3, STAT3, ATRNL1, KCTD8, IBTK, ARRB2, ESR1, KLHL35, FN1, ABTB1, KLHL25, SQSTM1, MDM2, CSNK2A1, DIAPH1, HSPA4, ZBTB6, KLHDC4, KLHL26,
YWHAB, SANBR, ZBTB7A, ABTB3, TRIB3, KLHDC2, CD8A, KLHL13, VCPIP1, KLHL31, CCIN, UBC, HDAC1, KLHL14, KLHDC10, ZBTB46, BTBD18, KLHL1, GAN, ZBTB16, EGFR, ZBTB39, RABEPK, YWHAH, HIC1,
ZBTB48, BTBD8, ZBTB9, ATM, RAD23B
